Organism: Mus musculus
Source: miEAA, GO Annotations indirect mature

microRNAs (11):
mmu-miR-466q, mmu-miR-466n-5p, mmu-miR-466d-5p, mmu-miR-466h-5p, mmu-miR-466j, mmu-miR-466f, mmu-miR-466m-5p, mmu-miR-466f-5p, mmu-miR-466i-5p, mmu-miR-466k, mmu-miR-669m-5p

microRNA set: negative regulation of single-species biofilm formation in or on host organism (GO:1900229)
